cerebral peduncle
Homo sapiens, Harmonizome dataset TISSUES Text-mining Tissue Protein Expression Evidence Scores

Either of two large bundles of nerve fibers passing from the pons forward and outward to form the main connection between the cerebral hemispheres and the spinal cord. (BRENDA Tissue and Enzyme Source Ontology, BTO_0004676)

Set type: tissue
Association: protein-tissue associations from automated text-mining of biomedical literature
Measurement: association by text-mining

Genes (75):
NOTCH1, AUTS2, DTNA, CDH9, GMDS, MAPK14, BCS1L, NLGN3, LRCH4, TTK, FZD3, SURF1, CLCN2, TH, ATXN7, FEZF2, EFNB3, BHLHE22, CHAT, DCX, NF1, NTRK2, HYAL2, ALDH5A1, SOX5,
TBR1, CYP27A1, CLIP1, WWOX, ECI1, FKTN, SPAM1, NOCT, PARK7, AIF1, SACS, NPTXR, GAD2, KCNA4, IDUA, IKBKG, ATXN3, SPINK1, ACKR5, EPHB3, MBP, OPRL1, KCNA2, EPHA4, GFAP,
PLP1, GALC, CTSA, SPHK1, SLC17A5, CSK, FMR1, GCH1, MIB1, PTN, PNOC, COX5A, NES, FSCN1, CAMK2G, ENO2, NPPC, TAC1, SDF4, CTSC, GABBR1, NKX2-1, TPH1, MGAM, SYP
